GO term: peptidase inhibitor complex
Species: Bos taurus
Database: Gene Ontology annotations
Description: A protein complex which is capable of peptidase inhibitor activity.
Identifier: GO:1904090
Parent terms: is a protein-containing complex
Child terms with annotated genes: protease inhibitor complex (7)
Aspect: cellular component
Evidence codes: IEA electronic annotation

Genes annotated directly (1):
- CSTA (cystatin A): part of, IEA

Further genes annotated to more specific terms (7):
- MMP2 (matrix metallopeptidase 2)
- P00766
- PLAU (plasminogen activator, urokinase)
- SERPINA5 (serpin family A member 5)
- KLK8 (kallikrein related peptidase 8)
- P00974
- PRSS1 (cationic trypsin)
